# macula

Organism: Homo sapiens
Source: Harmonizome dataset GeneRIF Biological Term Annotations
Set type: biological term
Association: gene-biological term associations from literature-supported statements describing functions of genes
Measurement: association by literature curation

Genes (16):
ICAM1, AVPR2, PTGES, ABCA4, RLBP1, CFH, SCARB1, OSBP2, GSTP1, NOS1, GUCY2D, STARD3, PTGS2, PRPH2, BEST1, RS1
